Organism: Homo sapiens
Source: Enrichr library lncHUB lncRNA Co-Expression
Set type: genes whose expression correlates most with the named gene across public RNA-seq samples
Resource: https://amp.pharm.mssm.edu/lnchub/

Genes (100):
- LANCL1 (LanC like glutathione S-transferase 1)
- APBB1 (amyloid beta precursor protein binding family B member 1)
- LMTK1 (lemur tail kinase 1)
- HEPN1 (hepatocellular carcinoma, down-regulated 1)
- MOG (myelin oligodendrocyte glycoprotein)
- TMEM151A (transmembrane protein 151A)
- SEC14L5 (SEC14 like lipid binding 5)
- CNTN2 (contactin 2)
- SLAIN1 (SLAIN family member 1)
- MAPK8IP1 (mitogen-activated protein kinase 8 interacting protein 1)
- TMEM278 (transmembrane protein 278)
- ELAVL3 (ELAV like RNA binding protein 3)
- APLP1 (amyloid beta precursor like protein 1)
- GPR62 (G protein-coupled receptor 62)
- MVB12B (multivesicular body subunit 12B)
- HCN2 (hyperpolarization activated cyclic nucleotide gated potassium and sodium channel 2)
- AGPAT4 (1-acylglycerol-3-phosphate O-acyltransferase 4)
- NACAD (NAC alpha domain containing)
- PLEKHB1 (pleckstrin homology domain containing B1)
- PAQR6 (progestin and adipoQ receptor family member 6)
- SLCO1A2 (solute carrier organic anion transporter family member 1A2)
- KIRREL3 (kirre like nephrin family adhesion molecule 3)
- DLG2 (discs large MAGUK scaffold protein 2)
- SEPTIN4 (septin 4)
- CMTM5 (CKLF like MARVEL transmembrane domain containing 5)
- DNAJC6 (DnaJ heat shock protein family (Hsp40) member C6)
- VSTM2B (V-set and transmembrane domain containing 2B)
- ANKS1B (ankyrin repeat and sterile alpha motif domain containing 1B)
- KCNJ9 (potassium inwardly rectifying channel subfamily J member 9)
- DBNDD2 (dysbindin domain containing 2)
- TPPP (tubulin polymerization promoting protein)
- LARP6 (La ribonucleoprotein 6, translational regulator)
- TMEM144 (transmembrane protein 144)
- AK5 (adenylate kinase 5)
- SEPTIN8 (septin 8)
- KLHL32 (kelch like family member 32)
- CLCN4 (Cl-/H+ antiporter 4)
- BRSK1 (BR serine/threonine kinase 1)
- GPR37 (G protein-coupled receptor 37)
- TTLL7 (tubulin tyrosine ligase like 7)
- ERMN (ermin)
- DPYSL2 (dihydropyrimidinase like 2)
- FGF1 (fibroblast growth factor 1)
- HAPLN2 (hyaluronan and proteoglycan link protein 2)
- MAP6D1 (MAP6 domain containing 1)
- CNTNAP4 (contactin associated protein family member 4)
- FEZ1 (fasciculation and elongation protein zeta 1)
- BACE1 (beta-secretase 1)
- FAM107A (family with sequence similarity 107 member A)
- NKAIN2 (sodium/potassium transporting ATPase interacting 2)
- TMEFF1 (transmembrane protein with EGF like and two follistatin like domains 1)
- PRR18 (proline rich 18)
- CHADL (chondroadherin like)
- OPALIN (oligodendrocytic myelin paranodal and inner loop protein)
- OMG (oligodendrocyte myelin glycoprotein)
- LHPP (phospholysine phosphohistidine inorganic pyrophosphate phosphatase)
- IPO13 (importin 13)
- GJC2 (gap junction protein gamma 2)
- TUBB4A (tubulin beta 4A class IVa)
- PIP4K2A (phosphatidylinositol-5-phosphate 4-kinase type 2 alpha)
- FMNL2 (formin like 2)
- GPRC5B (G protein-coupled receptor class C group 5 member B)
- CLDND1 (claudin domain containing 1)
- SH3GL3 (SH3 domain containing GRB2 like 3, endophilin A3)
- TP53TG5 (TP53 target 5)
- PLP1 (proteolipid protein 1)
- TTYH2 (tweety family member 2)
- CLDN11 (claudin 11)
- STMN4 (stathmin 4)
- MTURN (maturin, neural progenitor differentiation regulator homolog)
- ZNF536 (zinc finger protein 536)
- UGT8 (UDP glycosyltransferase 8)
- GRM3 (glutamate metabotropic receptor 3)
- B3GAT1 (beta-1,3-glucuronyltransferase 1)
- LLGL1 (LLGL scribble cell polarity complex component 1)
- PACS2 (phosphofurin acidic cluster sorting protein 2)
- MBP (myelin basic protein)
- DPYSL5 (dihydropyrimidinase like 5)
- MAG (myelin associated glycoprotein)
- SRCIN1 (SRC kinase signaling inhibitor 1)
- EVI2A (ecotropic viral integration site 2A)
- AMER2 (APC membrane recruitment protein 2)
- SYS1-DBNDD2 (SYS1-DBNDD2 readthrough (NMD candidate))
- LGI3 (leucine rich repeat LGI family member 3)
- ABCA2 (ATP binding cassette subfamily A member 2)
- LPAR1 (lysophosphatidic acid receptor 1)
- RAPGEF5 (Rap guanine nucleotide exchange factor 5)
- NKX6-2 (NK6 homeobox 2)
- SLC5A11 (solute carrier family 5 member 11)
- CNDP1 (carnosine dipeptidase 1)
- CARNS1 (carnosine synthase 1)
- ADARB2 (adenosine deaminase RNA specific B2 (inactive))
- MOBP (myelin associated oligodendrocyte basic protein)
- OTUD7A (OTU deubiquitinase 7A)
- TMEM235 (transmembrane protein 235)
- CNP (2',3'-cyclic nucleotide 3' phosphodiesterase)
- GNAO1 (G protein subunit alpha o1)
- KCNH8 (potassium voltage-gated channel subfamily H member 8)
- VXN (vexin)
- PEX5L (peroxisomal biogenesis factor 5 like)

Gene list: PSG8-AS1
